GR269666A
Homo sapiens, Probes & Drugs

Targets (5):
- EGFR (epidermal growth factor receptor): inhibitor; biochemical pActivity 7.12
- ERBB2 (erb-b2 receptor tyrosine kinase 2): biochemical pActivity 5.89
- ERBB4 (erb-b2 receptor tyrosine kinase 4): inhibitor
- NTRK1 (neurotrophic receptor tyrosine kinase 1): inhibitor; biochemical pActivity 5.95
- PDXK (pyridoxal kinase): inhibitor; biochemical pActivity 5.81
